Organism: Rattus norvegicus
Source: Rat Genome Database disease ontology annotations
Evidence codes: ISO sequence orthology

Genes annotated directly (1):
- Abl1 (ABL proto-oncogene 1, non-receptor tyrosine kinase): ISO from OMIM; ISO from ClinVar PMID:11753652

Disease: congenital heart defects and skeletal malformations syndrome
A disease characterized by atrial and ventricular septal defects, with aortic root dilation in adulthood. Failure to thrive is observed during infancy and early childhood.
Identifier: DOID:9004222
Synonyms: CHDSKM
Parent terms: is a congenital heart disease; is a Musculoskeletal Abnormalities
